Elevated expression in Pituitary stem cells (cell type)
Homo sapiens, Human Protein Atlas

Genes (322):
- ABTB3: (cell type enhanced, 427.7 nCPM)
- ACOT11: (cell type enhanced, 251.4 nCPM)
- ACSS3: (cell type enhanced, 239.1 nCPM)
- ADAM28: (cell type enhanced, 761.8 nCPM)
- ADAMTS17: (cell type enhanced, 259.3 nCPM)
- ADAMTS18: (cell type enhanced, 134.3 nCPM)
- ADCYAP1R1: (cell type enhanced, 53.3 nCPM)
- ADGRA3: (cell type enhanced, 665.2 nCPM)
- ADGRL2 (adhesion G protein-coupled receptor L2): (cell type enhanced, 1366.8 nCPM)
- AHCYL2 (adenosylhomocysteinase like 2): (cell type enhanced, 834.2 nCPM)
- ALDH1A2: (cell type enhanced, 841.5 nCPM)
- ALDH1L2: (cell type enhanced, 61.8 nCPM)
- AMOT: (cell type enhanced, 403.0 nCPM)
- ANKRD6: (cell type enhanced, 174.2 nCPM)
- APLN: (cell type enhanced, 20.3 nCPM)
- AR: (cell type enhanced, 226.9 nCPM)
- ARK2C: (cell type enhanced, 70.2 nCPM)
- ASTN1: (cell type enhanced, 298.4 nCPM)
- ASXL3: (cell type enhanced, 336.5 nCPM)
- B3GALT5: (cell type enhanced, 74.7 nCPM)
- BAALC: (cell type enhanced, 118.8 nCPM)
- BAIAP3: (cell type enhanced, 136.1 nCPM)
- BCKDHB: (cell type enhanced, 429.6 nCPM)
- BCL2: (cell type enhanced, 1810.5 nCPM)
- BEND7: (cell type enhanced, 229.5 nCPM)
- BMP6: (cell type enhanced, 363.7 nCPM)
- BNC2: (cell type enhanced, 727.4 nCPM)
- BOC: (cell type enhanced, 435.7 nCPM)
- BPIFB4: (cell type enhanced, 5.2 nCPM)
- BRINP2 (BMP/retinoic acid inducible neural specific 2): (cell type enhanced, 116.9 nCPM)
- C14orf39 (chromosome 14 open reading frame 39): (cell type enhanced, 171.9 nCPM)
- C6orf141: (cell type enhanced, 32.1 nCPM)
- CA10: (cell type enhanced, 301.7 nCPM)
- CA8: (cell type enhanced, 239.3 nCPM)
- CACNA1A: (cell type enhanced, 619.2 nCPM)
- CACNA2D3: (cell type enhanced, 657.7 nCPM)
- CACNB2: (cell type enhanced, 1369.1 nCPM)
- CALN1: (cell type enhanced, 454.0 nCPM)
- CAMK2A: (cell type enhanced, 39.3 nCPM)
- CCDC148: (cell type enhanced, 168.5 nCPM)
- CCDC81: (cell type enhanced, 113.0 nCPM)
- CCDC88C: (cell type enhanced, 169.2 nCPM)
- CD8B2: (cell type enhanced, 1.1 nCPM)
- CDH2: (cell type enhanced, 548.3 nCPM)
- CECR2: (cell type enhanced, 508.5 nCPM)
- CHN1: (cell type enhanced, 303.4 nCPM)
- CHODL: (cell type enhanced, 78.7 nCPM)
- CHRDL1: (cell type enhanced, 77.6 nCPM)
- CNTN3: (cell type enhanced, 891.8 nCPM)
- CNTN4: (cell type enhanced, 2322.6 nCPM)
- COL11A1 (collagen type XI alpha 1 chain): (cell type enhanced, 202.4 nCPM)
- COL11A2: (cell type enhanced, 9.7 nCPM)
- COL21A1: (cell type enhanced, 493.3 nCPM)
- COL22A1: (cell type enhanced, 73.2 nCPM)
- COL2A1: (cell type enhanced, 18.6 nCPM)
- COL4A5: (cell type enhanced, 765.0 nCPM)
- COL4A6: (cell type enhanced, 456.9 nCPM)
- COL9A2: (cell type enhanced, 85.0 nCPM)
- CPXM2: (cell type enhanced, 103.4 nCPM)
- CRYGN: (cell type enhanced, 2.1 nCPM)
- CTNNA2 (catenin alpha 2): (cell type enhanced, 1217.0 nCPM)
- DCDC2C: (cell type enhanced, 52.3 nCPM)
- DGKK (diacylglycerol kinase kappa): (cell type enhanced, 23.6 nCPM)
- DMRTA2: (cell type enhanced, 13.0 nCPM)
- DMRTC1B: (cell type enhanced, 2.1 nCPM)
- DPPA4: (cell type enhanced, 28.5 nCPM)
- DPY19L2: (cell type enhanced, 192.8 nCPM)
- DRC11: (cell type enhanced, 159.4 nCPM)
- DSCAM (DS cell adhesion molecule): (cell type enhanced, 5253.1 nCPM)
- EBF1: (cell type enhanced, 613.5 nCPM)
- EDA2R (ectodysplasin A2 receptor): (cell type enhanced, 9.5 nCPM)
- EFCAB8: (cell type enhanced, 15.4 nCPM)
- ENPP6: (group enriched, 46.6 nCPM)
- ENSG00000267173: (cell type enhanced, 2.1 nCPM)
- ENSG00000273291: (cell type enhanced, 12.6 nCPM)
- ENSG00000279983: (cell type enhanced, 12.9 nCPM)
- ENSG00000290316: (cell type enhanced, 8.4 nCPM)
- EPB41L4A: (cell type enhanced, 474.5 nCPM)
- ERC2: (cell type enhanced, 334.0 nCPM)
- ETV4: (cell type enhanced, 36.7 nCPM)
- ETV5: (cell type enhanced, 174.6 nCPM)
- EYA1: (cell type enhanced, 2528.5 nCPM)
- EYA4: (cell type enhanced, 1750.9 nCPM)
- FAM107A: (cell type enhanced, 238.9 nCPM)
- FAM124A: (cell type enhanced, 56.8 nCPM)
- FAM184A: (cell type enhanced, 228.7 nCPM)
- FARP1: (cell type enhanced, 712.6 nCPM)
- FBN2: (cell type enhanced, 485.1 nCPM)
- FBN3: (cell type enhanced, 21.3 nCPM)
- FIGN: (cell type enhanced, 841.0 nCPM)
- FMNL2: (cell type enhanced, 929.1 nCPM)
- FMO1: (cell type enhanced, 31.2 nCPM)
- FRAS1: (cell type enhanced, 1735.5 nCPM)
- FREM2: (cell type enhanced, 212.3 nCPM)
- FYB2: (cell type enhanced, 284.0 nCPM)
- FZD3: (cell type enhanced, 171.2 nCPM)
- FZD4 (frizzled class receptor 4): (cell type enhanced, 58.0 nCPM)
- FZD7: (cell type enhanced, 37.8 nCPM)
- GABRG3: (cell type enhanced, 291.9 nCPM)
- GAGE10: (cell type enhanced, 7.9 nCPM)
- GAL3ST3: (cell type enhanced, 6.8 nCPM)
- GAL3ST4: (cell type enhanced, 10.7 nCPM)
- GALNT10 (polypeptide N-acetylgalactosaminyltransferase 10): (cell type enhanced, 283.9 nCPM)
- GALR1: (cell type enriched, 577.6 nCPM)
- GARNL3: (cell type enhanced, 197.8 nCPM)
- GASK1A: (cell type enhanced, 15.2 nCPM)
- GDPD2: (cell type enhanced, 14.9 nCPM)
- GDPD5: (cell type enhanced, 76.2 nCPM)
- GFRA1 (GDNF family receptor alpha 1): (cell type enhanced, 102.3 nCPM)
- GFRAL (GDNF family receptor alpha like): (cell type enhanced, 4.2 nCPM)
- GLDC: (cell type enhanced, 93.2 nCPM)
- GNA14: (cell type enhanced, 290.4 nCPM)
- GPC3: (cell type enhanced, 798.7 nCPM)
- GPC4: (cell type enhanced, 136.7 nCPM)
- GPC6: (cell type enhanced, 829.7 nCPM)
- GPHA2 (glycoprotein hormone subunit alpha 2): (cell type enhanced, 12.2 nCPM)
- GRAMD1C: (cell type enhanced, 182.9 nCPM)
- GRIN2B: (cell type enhanced, 97.1 nCPM)
- GSTM2: (cell type enhanced, 38.6 nCPM)
- HECW2: (cell type enhanced, 210.6 nCPM)
- HEY1: (cell type enhanced, 79.4 nCPM)
- HEY2: (cell type enhanced, 62.8 nCPM)
- HMGCLL1: (cell type enhanced, 361.9 nCPM)
- HS3ST3A1: (cell type enhanced, 79.3 nCPM)
- HUNK: (cell type enhanced, 269.2 nCPM)
- IGDCC3: (cell type enhanced, 25.7 nCPM)
- IGFBP5: (cell type enhanced, 995.9 nCPM)
- IGSF1: (cell type enhanced, 219.3 nCPM)
- IGSF9B (immunoglobulin superfamily member 9B): (cell type enhanced, 68.3 nCPM)
- IL17RD: (cell type enhanced, 51.3 nCPM)
- ILDR1: (cell type enhanced, 25.6 nCPM)
- INHBB: (cell type enhanced, 40.4 nCPM)
- IQCJ-SCHIP1 (IQCJ-SCHIP1 readthrough): (cell type enhanced, 9936.4 nCPM)
- ISL2: (cell type enhanced, 14.8 nCPM)
- ISM1: (cell type enhanced, 55.0 nCPM)
- ITGBL1: (cell type enhanced, 241.7 nCPM)
- ITPR1: (cell type enhanced, 648.3 nCPM)
- JAZF1: (cell type enhanced, 742.9 nCPM)
- KANK1: (cell type enhanced, 3107.4 nCPM)
- KCNB2: (cell type enhanced, 793.2 nCPM)
- KCNH5: (cell type enhanced, 95.2 nCPM)
- KCNN3: (cell type enhanced, 158.4 nCPM)
- KCNQ4: (cell type enhanced, 21.6 nCPM)
- KCTD1: (cell type enhanced, 322.6 nCPM)
- KRTAP5-11: (cell type enhanced, 1.8 nCPM)
- L3MBTL4 (L3MBTL histone methyl-lysine binding protein 4): (cell type enhanced, 692.4 nCPM)
- LAMA1: (cell type enhanced, 152.1 nCPM)
- LGR6: (group enriched, 231.6 nCPM)
- LHFPL1: (cell type enriched, 149.2 nCPM)
- LHX3: (cell type enriched, 200.9 nCPM)
- LIPC (lipase C, hepatic type): (cell type enhanced, 34.8 nCPM)
- LIX1: (cell type enhanced, 59.7 nCPM)
- LMO3: (cell type enhanced, 171.9 nCPM)
- LRIG1: (cell type enhanced, 459.6 nCPM)
- LRP1B: (cell type enhanced, 2020.2 nCPM)
- LRRC3B: (cell type enhanced, 90.8 nCPM)
- LRRN1: (cell type enhanced, 113.4 nCPM)
- LTBP1: (cell type enhanced, 535.5 nCPM)
- LYPD1: (cell type enhanced, 128.6 nCPM)
- LYPD6 (LY6/PLAUR domain containing 6): (cell type enhanced, 60.1 nCPM)
- MAGEC3: (cell type enhanced, 5.1 nCPM)
- MCOLN3: (cell type enhanced, 102.6 nCPM)
- MDGA1: (cell type enhanced, 39.1 nCPM)
- MED12L: (cell type enhanced, 499.3 nCPM)
- MEGF10: (cell type enhanced, 80.8 nCPM)
- MEIS2: (cell type enhanced, 1518.9 nCPM)
- METTL24: (cell type enhanced, 182.9 nCPM)
- MFAP2: (cell type enhanced, 1.9 nCPM)
- MLLT3: (cell type enhanced, 751.1 nCPM)
- MN1: (cell type enhanced, 107.6 nCPM)
- MPPED2: (cell type enhanced, 1422.7 nCPM)
- MRAP2: (cell type enhanced, 26.8 nCPM)
- MRC2: (cell type enhanced, 86.5 nCPM)
- MROH2A: (cell type enhanced, 2.8 nCPM)
- MRTFB: (cell type enhanced, 482.5 nCPM)
- MTARC2: (cell type enhanced, 103.3 nCPM)
- MTUS2: (cell type enhanced, 317.6 nCPM)
- NECAB2: (cell type enhanced, 17.2 nCPM)
- NFIA: (cell type enhanced, 2323.2 nCPM)
- NFIX: (cell type enhanced, 336.1 nCPM)
- NMD3: (cell type enhanced, 287.7 nCPM)
- NPAS3: (cell type enhanced, 1519.6 nCPM)
- NR6A1: (cell type enhanced, 554.8 nCPM)
- NRCAM: (cell type enhanced, 2103.7 nCPM)
- NRG3: (cell type enhanced, 3416.9 nCPM)
- NTF3: (cell type enhanced, 59.9 nCPM)
- NXNL2: (cell type enhanced, 23.1 nCPM)
- OR9H1: (cell type enhanced, 2.3 nCPM)
- OSBPL10: (cell type enhanced, 891.5 nCPM)
- OTOGL: (cell type enhanced, 37.9 nCPM)
- PARVA: (cell type enhanced, 402.1 nCPM)
- PBX1: (cell type enhanced, 1944.2 nCPM)
- PCDH11X: (cell type enhanced, 401.7 nCPM)
- PCDHB1: (cell type enhanced, 2.8 nCPM)
- PCDHB12: (cell type enhanced, 4.9 nCPM)
- PCDHB13: (cell type enhanced, 5.6 nCPM)
- PCDHB3: (cell type enhanced, 2.8 nCPM)
- PCDHGA1: (cell type enhanced, 10.3 nCPM)
- PCSK6: (cell type enhanced, 375.9 nCPM)
- PDGFD: (group enriched, 2083.7 nCPM)
- PEX3: (cell type enhanced, 121.9 nCPM)
- PGM5: (cell type enhanced, 145.3 nCPM)
- PITX2: (cell type enhanced, 52.1 nCPM)
- PKNOX2 (PBX/knotted 1 homeobox 2): (cell type enhanced, 111.1 nCPM)
- PLAG1: (cell type enhanced, 117.2 nCPM)
- PLCB4: (cell type enhanced, 699.6 nCPM)
- PLCH1: (cell type enhanced, 315.9 nCPM)
- PLCXD3: (cell type enhanced, 191.2 nCPM)
- PLEKHA4: (cell type enhanced, 59.3 nCPM)
- PLEKHG4B: (cell type enhanced, 67.7 nCPM)
- PLEKHH1: (cell type enhanced, 169.4 nCPM)
- PLXNA4: (cell type enhanced, 380.4 nCPM)
- PNMA6F: (cell type enhanced, 1.8 nCPM)
- PPM1H: (cell type enhanced, 378.2 nCPM)
- PPP2R2B: (cell type enhanced, 3199.0 nCPM)
- PROKR1: (cell type enhanced, 2.9 nCPM)
- PRRT1B: (cell type enhanced, 5.3 nCPM)
- PRSS36: (cell type enhanced, 15.2 nCPM)
- PRTG: (cell type enhanced, 79.2 nCPM)
- PTCHD1: (cell type enhanced, 41.7 nCPM)
- PTCHD4: (cell type enhanced, 84.1 nCPM)
- RAD51B: (cell type enhanced, 1279.5 nCPM)
- RALYL: (cell type enhanced, 887.8 nCPM)
- RANBP3L (RAN binding protein 3 like): (cell type enhanced, 367.6 nCPM)
- RAPGEF5: (cell type enhanced, 356.9 nCPM)
- RASGEF1A: (cell type enhanced, 20.2 nCPM)
- RFX4 (regulatory factor X4): (cell type enhanced, 1319.0 nCPM)
- RHOXF1: (cell type enhanced, 48.8 nCPM)
- RIMS4: (cell type enhanced, 17.8 nCPM)
- RNF175: (cell type enhanced, 366.6 nCPM)
- ROR1 (ROR family WNT receptor 1): (cell type enhanced, 512.4 nCPM)
- RORA: (cell type enhanced, 3508.1 nCPM)
- RPS6KA6: (cell type enhanced, 109.1 nCPM)
- RTL4: (cell type enhanced, 50.2 nCPM)
- RTN1: (cell type enhanced, 306.9 nCPM)
- SALL1: (cell type enhanced, 73.9 nCPM)
- SALL2 (spalt like transcription factor 2): (cell type enhanced, 50.1 nCPM)
- SAXO6: (cell type enhanced, 69.2 nCPM)
- SCD5: (cell type enhanced, 632.3 nCPM)
- SCUBE1 (signal peptide, CUB domain and EGF like domain containing 1): (cell type enhanced, 34.3 nCPM)
- SDC2: (cell type enhanced, 272.7 nCPM)
- SETBP1: (cell type enhanced, 642.4 nCPM)
- SGSM1: (cell type enhanced, 141.4 nCPM)
- SHROOM3: (cell type enhanced, 1439.0 nCPM)
- SIPA1L2: (cell type enhanced, 504.1 nCPM)
- SIX1: (cell type enhanced, 110.1 nCPM)
- SIX6: (cell type enhanced, 18.9 nCPM)
- SLC16A2 (solute carrier family 16 member 2): (cell type enriched, 500.8 nCPM)
- SLC27A6: (cell type enhanced, 70.8 nCPM)
- SLC9A2 (solute carrier family 9 member A2): (cell type enhanced, 105.1 nCPM)
- SLCO4C1: (cell type enhanced, 41.1 nCPM)
- SLF2: (cell type enhanced, 278.4 nCPM)
- SLIT2: (cell type enhanced, 1119.8 nCPM)
- SLITRK5: (cell type enhanced, 32.5 nCPM)
- SMAD6: (cell type enhanced, 58.5 nCPM)
- SMAD9: (cell type enhanced, 196.7 nCPM)
- SMO: (cell type enhanced, 49.1 nCPM)
- SNCAIP (synuclein alpha interacting protein): (cell type enhanced, 297.6 nCPM)
- SOBP: (cell type enhanced, 345.1 nCPM)
- SOCS2: (cell type enhanced, 130.1 nCPM)
- SORL1: (cell type enhanced, 551.2 nCPM)
- SOX6: (cell type enhanced, 1024.4 nCPM)
- SPATS2L: (cell type enhanced, 844.5 nCPM)
- ST6GALNAC5: (cell type enhanced, 531.7 nCPM)
- ST8SIA2: (cell type enhanced, 6.4 nCPM)
- STK39: (cell type enhanced, 861.1 nCPM)
- STOX1: (cell type enhanced, 155.0 nCPM)
- STRBP: (cell type enhanced, 706.4 nCPM)
- SULT1C4: (cell type enhanced, 27.5 nCPM)
- SYN2: (cell type enhanced, 145.3 nCPM)
- SYNPR: (cell type enhanced, 190.7 nCPM)
- SYT12: (cell type enhanced, 53.1 nCPM)
- SYT16: (cell type enhanced, 78.8 nCPM)
- SYT17: (cell type enhanced, 166.9 nCPM)
- TBCEL-TECTA: (cell type enhanced, 2.8 nCPM)
- TBX20: (group enriched, 171.0 nCPM)
- TCF7L1: (cell type enhanced, 295.6 nCPM)
- TCP11L1: (cell type enhanced, 142.5 nCPM)
- TENM1: (cell type enhanced, 327.7 nCPM)
- TENM3: (cell type enhanced, 1229.5 nCPM)
- TENM4: (cell type enhanced, 1692.3 nCPM)
- TENT5D: (cell type enhanced, 6.1 nCPM)
- TET1: (cell type enhanced, 107.3 nCPM)
- THBS4: (cell type enhanced, 83.7 nCPM)
- TIAM2: (cell type enhanced, 361.0 nCPM)
- TIGD4: (cell type enhanced, 38.2 nCPM)
- TLL2: (cell type enhanced, 23.6 nCPM)
- TMEM132D: (cell type enhanced, 246.2 nCPM)
- TMEM163: (cell type enhanced, 319.3 nCPM)
- TMEM178B: (cell type enhanced, 569.0 nCPM)
- TMEM255A: (cell type enhanced, 30.3 nCPM)
- TMEM26 (transmembrane protein 26): (cell type enhanced, 13.5 nCPM)
- TMEM65: (cell type enhanced, 239.6 nCPM)
- TMOD1: (cell type enhanced, 326.8 nCPM)
- TNIK: (cell type enhanced, 1123.6 nCPM)
- TRABD2B: (cell type enhanced, 128.3 nCPM)
- TRIM9: (cell type enhanced, 266.9 nCPM)
- TRO (trophinin): (cell type enhanced, 13.0 nCPM)
- UNC5D: (cell type enhanced, 452.7 nCPM)
- UPP2: (cell type enhanced, 126.2 nCPM)
- VANGL2: (cell type enhanced, 33.9 nCPM)
- VAX1 (ventral anterior homeobox 1): (cell type enhanced, 1.1 nCPM)
- VEPH1: (cell type enhanced, 947.0 nCPM)
- VSIG1: (cell type enhanced, 42.6 nCPM)
- WNK2: (cell type enhanced, 350.8 nCPM)
- WNT10B (Wnt family member 10B): (cell type enhanced, 6.7 nCPM)
- WNT5A: (cell type enhanced, 97.5 nCPM)
- WSCD2: (cell type enhanced, 48.6 nCPM)
- ZC3H12B (zinc finger CCCH-type containing 12B): (cell type enhanced, 439.4 nCPM)
- ZFHX4: (cell type enhanced, 475.8 nCPM)
- ZFP92: (cell type enhanced, 5.9 nCPM)
- ZMAT1: (cell type enhanced, 221.5 nCPM)
- ZNF334: (cell type enhanced, 61.2 nCPM)
- ZNF385C: (cell type enhanced, 14.5 nCPM)
- ZNF404: (cell type enhanced, 16.0 nCPM)
- ZNF521: (cell type enhanced, 1119.9 nCPM)
- ZNF532: (cell type enhanced, 377.3 nCPM)
- ZNF559-ZNF177: (cell type enhanced, 30.3 nCPM)
- ZNF608: (cell type enhanced, 363.7 nCPM)
- ZNF648: (cell type enhanced, 1.8 nCPM)
- ZNF860 (zinc finger protein 860): (cell type enhanced, 27.7 nCPM)
- ZSCAN23: (cell type enhanced, 23.2 nCPM)
